Organism: Homo sapiens
Source: Harmonizome dataset PFOCR Pathway Figure Associations 2023
Set type: pathway

Genes (7):
MYD88 TLR2 TLR3 TLR4 TLR7 TLR8 TLR9

Gene set: PMC2897911__F1
Induction of Type I Interferons by Bacteria (Pathway Figure Optical Character Recognition, )
Study: PMC2897911
Link: https://pfocr.wikipathways.org/figures/PMC2897911__F1.html
